RPAP3/R2TP/prefoldin-like complex
Schizosaccharomyces pombe, Gene Ontology annotations

A protein complex first characterized in human and comprised of a R2TP module (R2TP complex), a prefoldin-like module (containing both prefoldin-like proteins and canonical prefoldins), WD40 repeat protein Monad/WDR92 and DNA-dependent RNA polymerase subunit RPB5. This complex might have chaperone activity.

Identifier: GO:1990062
Parent terms: is a protein-containing complex
Aspect: cellular component
Evidence codes: ISO sequence orthology

Genes annotated directly (1):
- mug93 (TPR repeat-containing protein): part of, ISO
